GO term: peptidoglycan transport
Species: Gallus gallus
Database: Gene Ontology annotations
Description: The directed movement of peptidoglycans, a class of glycoconjugates found in bacterial cell walls, into, out of or within a cell, or between cells, by means of some agent such as a transporter or pore.
Identifier: GO:0015835
Synonyms: murein transport
Parent terms: is a nitrogen compound transport; is a carbohydrate derivative transport
Aspect: biological process
Evidence codes: IEA electronic annotation

Genes annotated directly (1):
- SLC15A4 (solute carrier family 15 member 4): involved in, IEA
